Organism: Mus musculus
Source: Mouse Genome Informatics, Mammalian Phenotype annotations of single-gene genotypes

Genes whose perturbation gives this phenotype (18):
- Nodal (nodal growth differentiation factor): Nodal<tm1Mku>/Nodal<tm1.1Mku> PMID:11311163; Nodal<tm1Rob>/Nodal<tm2Rob> PMID:12091315
- Csk (c-src tyrosine kinase): Csk<tm1Sor>/Csk<tm1Sor> PMID:7685657
- Rbl2 (RB transcriptional corepressor like 2): Rbl2<tm1Mru>/Rbl2<tm1Mru> PMID:9806916
- Fn1 (fibronectin 1): Fn1<tm1Hyn>/Fn1<tm1Hyn> PMID:8306876
- Amn (amnionless): Amn<amn>/Amn<amn> PMID:8660894
- T2 (brachyury 2): T2<Tg(H2K)1Art>/T2<Tg(H2K)1Art> PMID:7589801
- Smad2 (SMAD family member 2): Smad2<m1Mag>/Smad2<m1Mag> PMID:12432092
- T (brachyury, T-box transcription factor T): T/T; T<Wis>/T<+> PMID:8293872; T<40H>/T<40H> PMID:15384171; 1 more
- Shh (sonic hedgehog signaling molecule): Shh<tm1Chg>/Shh<tm1Chg> PMID:15105374
- Afdn (afadin, adherens junction formation factor): Afdn<tm1Mrcr>/Afdn<tm1Mrcr> PMID:10469590
- Kat2a (K(lysine) acetyltransferase 2A): Kat2a<tm1Roth>/Kat2a<tm1Roth> PMID:11017084
- Chrd (chordin): Chrd<tm1Emdr>/Chrd<tm1Emdr> PMID:12810603
- Gt(ROSA)26Sor (gene trap ROSA 26, Philippe Soriano): Gt(ROSA)26Sor<tm4(tetO-RNAi:T)Bgh>/Gt(ROSA)26Sor<+> PMID:20350929; Gt(ROSA)26Sor<tm5(tetO-RNAi:T)Bgh>/Gt(ROSA)26Sor<+> PMID:20350929
- Lefty2 (left-right determination factor 2): Lefty2<tm1Hmd>/Lefty2<tm1Hmd> PMID:10518210
- Foxa2 (forkhead box A2): Foxa2<tm1Jrt>/Foxa2<tm1Jrt> PMID:8069909; Foxa2<tm1Dnl>/Foxa2<tm1Dnl> PMID:8069910
- Cripto (cripto, EGF-CFC family member): Cripto<tm1Mms>/Cripto<tm2Mms> PMID:16291788; Cripto<tm2Mms>/Cripto<tm2.1Mms> PMID:16291788
- Pxn (paxillin): Pxn<tm1Smth>/Pxn<tm1Smth> PMID:11784865
- Foxh1 (forkhead box H1): Foxh1<tm1Jlw>/Foxh1<tm1Jlw> PMID:11358869

Phenotype: absent notochord
missing axial fibrocellular cord in embryos around which develops the vertebral primordia
Identifier: MP:0000932
Synonyms: absence of notochord
Parent terms: is a abnormal notochord morphology
